Organism: Homo sapiens
Source: CellMarker 2.0
Tissue: Intestine
Condition: normal

Marker genes (4):
- EPHB2 (EPH receptor B2): experiment (PMID 34700029)
- LGR5 (leucine rich repeat containing G protein-coupled receptor 5): experiment (PMID 34700029)
- OLFM4 (olfactomedin 4): experiment (PMID 34700029)
- TNFRSF19 (TNF receptor superfamily member 19): experiment (PMID 34700029)

Cell type: Crypt cell, Intestine
Cell Ontology: CL:0000849
Papers: TNFα Induces LGR5+ Stem Cell Dysfunction In Patients With Crohn's Disease. Cellular and molecular gastroenterology and hepatology 2021 (PMID 34700029)
